cellular response to interleukin-12
Homo sapiens, Harmonizome dataset GO Biological Process Annotations 2023

Link: http://amigo.geneontology.org/amigo/term/GO_0071349
Set type: biological process
Association: gene-biological process associations from curated gene annotations
Measurement: association by literature curation

Genes (11):
CD47 IL12A IL12B IL12RB1 IL12RB2 JAK2 P4HB PLCB1 SIRPA STAT4 TYK2
